Compound: cinchocaine
Species: Homo sapiens
Database: DrugCentral

Targets (5):
- SCN2A (sodium voltage-gated channel alpha subunit 2): pIC50 5.85; ion channel
- SCN5A (sodium voltage-gated channel alpha subunit 5): blocker; mechanism of action; ion channel
- SCN10A (sodium voltage-gated channel alpha subunit 10): blocker; mechanism of action; ion channel
- SCN3A (sodium voltage-gated channel alpha subunit 3): pIC50 5.85; ion channel
- SCN1A (sodium voltage-gated channel alpha subunit 1): pIC50 5.85; ion channel
